Organism: Homo sapiens
Source: Enrichr library DepMap WG CRISPR Screens Broad CellLines 2019
Set type: genes whose CRISPR knockout reduces the fitness of a cancer cell line
Resource: https://depmap.org/

Genes (363):
CEP152, PI4KB, CERS2, ILK, PRCC, B3GNT4, KCNJ9, BCCIP, COIL, ASF1B, OSM, NSRP1, MATK, DDI2, SGO2, TAF4, ACD, NDUFB2, SLC25A22, DIAPH3, DLG5, DBNDD1, ZNF17, SOX10, H4C3,
HNRNPUL2, C12orf56, MCM10, PPME1, TSSK3, COXFA4, MSL1, TXN2, COP1, TMEM240, INTS12, MAD2L1BP, PHF23, H2BC21, BRD1, LIN54, MEAK7, GIPC3, FOXC2, COQ5, E2F3, ARMC5, DNAJB6, PABIR1, ARHGEF5,
SZRD1, MAP3K11, SP2, PCNX1, ZBTB39, C19orf25, ITGAV, PCNX3, CTDNEP1, UPF3A, MDM2, PGPEP1, MARK2, CYB5R4, PNPLA2, GPHRA, POLE3, MON2, ANKRD11, FLII, MYL9, CLDN5, GATA3, ZDHHC7, DROSHA,
TBPL2, PSAT1, CDK12, SLC39A10, CCIN, NUP58, ATXN7L3, WDR62, CCDC144NL, ATP2C1, ELOVL1, SHOC2, NEK10, BORCS8, RHEB, RANBP3, TMEM190, CEP68, VCPIP1, NPIPB5, SPTSSA, CEP250, GAB1, JHY, SERF2,
GMEB2, KCNJ4, SLC31A1, STEAP2, ETV3, KCTD10, SMAGP, DNAJA1, CS, SMCR8, TIPRL, TRIP6, UCHL5, KDSR, TMEM106B, NGFR, FIS1, CENPP, FBXL16, PTTG1, UBE2G2, VKORC1L1, FAAP20, MZF1, NGLY1,
NAIF1, MINDY2, QRICH1, GPX2, ZBTB7A, RAB1B, IL36G, TEFM, TMCO6, MDH2, VCL, GPI, SPNS1, MCRS1, DNAJC19, TM7SF2, ST3GAL1, PEX1, UBAP2L, ATP6V0D1, CALM2, TPM2, MAPK1, ABHD17A, PGCKA1,
SEC24A, GATC, BICDL2, C3orf38, SOHLH1, TRMT61B, ATP5F1A, SOS1, MGAT2, RRAD, NDUFS1, BLTP2, EML2-AS1, CHTOP, OVGP1, SNAP29, POMP, PTCD1, NAV1, ATP2B4, ZNF335, YJEFN3, FAM117A, TSPYL1, SCAF4,
LIMS1, TIGD1, NDUFB3, LENG1, ELMO2, NPIPA5, COX4I1, NUFIP1, SLC25A48, BRIP1, PDGFRA, CBLN1, NAA40, GATAD2A, AGO2, KRAS, SNRPB2, JUN, ERCC4, KIF15, PALB2, CPD, GPR61, FBXW12, HSD11B1L,
CCDC124, CCDC85B, MT2A, SPMIP6, SCNM1, RASA4, TAF1A, PDS5A, TRIM28, DET1, AP3B1, PDCL, H2BC15, UTP6, HS6ST1, IRF5, ZFR, CENPU, CTU1, MSRB1, MRM2, DNAH10, GPR35, KHDRBS1, LAP3,
ITGA5, USP19, JAG1, SURF4, SPACDR, KRTAP4-7, YWHAZ, PIGH, VIM, SETD5, NME5, CDS2, RBFOX2, PFDN4, ATRN, SYVN1, KIF18B, PPP1CC, LFNG, CSDE1, DPM3, PPP2R2A, USE1, CD2BP2, TMA7,
ACTG1, PTRH1, ACHE, BLOC1S3, RFFL, PNISR, AKIRIN1, RHOA, HEXIM1, ALG12, NME6, IL12RB2, RIC8A, BRAT1, ATMIN, ANXA9, HSPA1A, PRP4K, VDAC1, FOSL1, FH, FBXW11, ZNF629, ZNF85, CCP110,
NDUFA5, MOK, SUPT3H, LST1, MEAF6, DPPA2, CDC42EP2, CHD1, CTSW, FCGR1BP, EGLN1, RHPN1, TOX4, CDK4, H2BC3, ZC3H10, LEMD2, SLBP, C17orf58, TMIGD1, ARID1A, OVOL2, RAF1, BOLA2, NFE2L1,
LCMT1, GGN, VPS54, MYT1L, PIK3CA, GOLGA6B, RSAD1, PILRB, DERL2, SLMAP, CHST8, ITGB1, CNEP1R1, AGFG2, TBC1D22B, MAPRE1, CHTF18, RPP25L, POLR1G, COG6, RRAGA, RAB18, SEPHS1, UBE2S, KIF2C,
KRT17, UQCC1, ZNF24, HSPA8, MINDY1, PXN, CRK, ABT1, RPL22L1, BTF3, USP17L5, NEMF, GPAT2, ARMC6, RAD23B, MCTP1, ODR4, BBS9, BTBD17, MET, OVCA2, TEF, MEMO1, TBC1D10A, SNX17,
KIF20A, FDX1, PA2G4, PDCD6IP, OR8A1, DAXX, SMARCA4, HERC2, USP38, LYRM2, ITGB5, ALG8, ATN1

Gene set: DK-MG
